carbohydrate kinase activity
Canis lupus familiaris, Gene Ontology annotations

Catalysis of the transfer of a phosphate group, usually from ATP, to a carbohydrate substrate molecule.

Identifier: GO:0019200
Parent terms: is a kinase activity
Child terms with annotated genes: galactokinase activity (1); hexokinase activity (5); ketohexokinase activity (1); ribokinase activity (1); D-xylulokinase activity (1); phosphofructokinase activity (8); N-acylmannosamine kinase activity (2); D-ribulokinase activity (1); N-acetylglucosamine kinase activity (2)
Aspect: molecular function
Evidence codes: IEA electronic annotation

Genes annotated directly (1):
- POMK (protein O-mannose kinase): enables, IEA

Further genes annotated to more specific terms (21):
- HK2 (hexokinase 2)
- GCK (glucokinase)
- HK3 (hexokinase 3)
- A0A8I3PH64
- HKDC1 (hexokinase domain containing 1)
- XYLB (xylulokinase)
- PFKFB2 (6-phosphofructo-2-kinase/fructose-2,6-biphosphatase 2)
- RBKS (ribokinase)
- FGGY (FGGY carbohydrate kinase domain containing)
- KHK (ketohexokinase)
- GNE (glucosamine (UDP-N-acetyl)-2-epimerase/N-acetylmannosamine kinase)
- PFKM (phosphofructokinase, muscle)
- PFKL (phosphofructokinase, liver type)
- PFKP (phosphofructokinase, platelet)
- GALK1 (galactokinase 1)
- HK1 (hexokinase 1)
- PFKFB3 (6-phosphofructo-2-kinase/fructose-2,6-biphosphatase 3)
- PFKFB1 (6-phosphofructo-2-kinase/fructose-2,6-biphosphatase 1)
- NAGK (N-acetylglucosamine kinase)
- A0A8I3PCS4
- PFKFB4 (6-phosphofructo-2-kinase/fructose-2,6-biphosphatase 4)
